Spo0A – Sporulation 1 iModulon
Bacillus subtilis 168, iModulonDB, dataset nicolas

Regulator: [Spo0A]  or  [DnaA]
Function: Initiation of sporulation through sigma factor, transcription factor, and regulatory protein expression, as well as septum formation and chromosome anchoring
Category: Sporulation
Overlap with the known regulon: precision 80%, recall 5%
Method: independent component analysis of an RNA expression compendium
Expression variance explained: 1.96%

Member genes:
- spoIIE (BSU_00640): protein serine phosphatase, septum-associated PP2C [Transcription]
- S144 (new_490527_490638_c): independent transcript
- S563 (new_1603712_1603778): 5'UTR of spoIIGA
- spoIIGA (BSU_15310): Pro-[[protein|3CB24D493B3282278B7DC61CE3C793DFA815F9E2]] protease [Cell wall/membrane/envelope biogenesis]
- sigE (BSU_15320): [SW|RNA polymerase ][SW|sporulation ]mother cell-specific (early) [SW|sigma factor ]SigE [Transcription]
- S564 (new_1605491_1605580): intergenic region
- sigG (BSU_15330): [SW|RNA polymerase] [SW|sporulation] forespore-specific (late) [SW|sigma factor] SigG [Transcription]
- sirA (BSU_17900): inhibitor of [[category|SW 3.1.1]] [Function unknown]
- yppD (BSU_22280): unknown
- spoIIB (BSU_28060): facilitator of septal dissolution [Function unknown]
- glcD (BSU_28680): probably glycolate oxidase subunit [Energy production and conversion]
- racA (BSU_37030): cell division protein [Transcription]
- sacT (BSU_38070): transcriptional antiterminator [Transcription]
- ywcI (BSU_38080): unknown
- S1467 (new_3907315_3907453_c): 5'UTR of ywcI
